Organism: Xenopus tropicalis
Source: Xenbase phenotype annotations

Genes whose perturbation gives this phenotype (1):
- kcnh6 (potassium channel, voltage gated eag related subfamily H, member 6): morpholino injection PMID:36335122

Phenotype: absent paraxial mesoderm
Absence of paraxial mesoderm.
Identifier: XPO:0125474
Synonyms: missing paraxial mesoderm
